Organism: Homo sapiens
Source: Harmonizome dataset GO Biological Process Annotations 2015
Set type: biological process

Genes (131):
- ABR (ABR activator of RhoGEF and GTPase)
- ADORA2B (adenosine A2b receptor)
- ADORA3 (adenosine A3 receptor)
- AP1G1 (adaptor related protein complex 1 subunit gamma 1)
- APLF (aprataxin and PNKP like factor)
- ARRB2 (arrestin beta 2)
- AZGP1 (alpha-2-glycoprotein 1, zinc-binding)
- B2M (beta-2-microglobulin)
- BCL6 (BCL6 transcription repressor)
- BCR (BCR activator of RhoGEF and GTPase)
- BST2 (bone marrow stromal cell antigen 2)
- BTK (Bruton tyrosine kinase)
- C3 (complement C3)
- C4BPA (complement component 4 binding protein alpha)
- C4BPB (complement component 4 binding protein beta)
- CADM1 (cell adhesion molecule 1)
- CCL2 (C-C motif chemokine ligand 2)
- CCR2 (C-C motif chemokine receptor 2)
- CD226 (CD226 molecule)
- CD28 (CD28 molecule)
- CD300A (CD300a molecule)
- CD40 (CD40 molecule)
- CLC (Charcot-Leyden crystal galectin)
- CLCF1 (cardiotrophin like cytokine factor 1)
- CR1 (complement C3b/C4b receptor 1 (Knops blood group))
- CRHR1 (corticotropin releasing hormone receptor 1)
- CRTAM (cytotoxic and regulatory T cell molecule)
- EXOSC3 (exosome component 3)
- F2RL1 (F2R like trypsin receptor 1)
- FADD (Fas associated via death domain)
- FCER1A (Fc epsilon receptor Ia)
- FCER1G (Fc epsilon receptor Ig)
- FCER2 (Fc epsilon receptor II)
- FER (FER tyrosine kinase)
- FERRY3 (FERRY endosomal RAB5 effector complex subunit 3)
- FES (FES proto-oncogene, tyrosine kinase)
- FGR (FGR proto-oncogene, Src family tyrosine kinase)
- FOXF1 (forkhead box F1)
- FOXJ1 (forkhead box J1)
- FOXP3 (forkhead box P3)
- FZD5 (frizzled class receptor 5)
- GAB2 (GRB2 associated binding protein 2)
- HFE (homeostatic iron regulator)
- HLA-E (major histocompatibility complex, class I, E)
- HLA-F (major histocompatibility complex, class I, F)
- HLA-G (major histocompatibility complex, class I, G)
- HMOX1 (heme oxygenase 1)
- HPX (hemopexin)
- HSPD1 (heat shock protein family D (Hsp60) member 1)
- ICAM1 (intercellular adhesion molecule 1)
- IFNA2 (interferon alpha 2)
- IFNB1 (interferon beta 1)
- IFNG (interferon gamma)
- IL10 (interleukin 10)
- IL12A (interleukin 12A)
- IL12B (interleukin 12B)
- IL12RB1 (interleukin 12 receptor subunit beta 1)
- IL13 (interleukin 13)
- IL1B (interleukin 1 beta)
- IL2 (interleukin 2)
- IL20RB (interleukin 20 receptor subunit beta)
- IL21 (interleukin 21)
- IL23A (interleukin 23 subunit alpha)
- IL23R (interleukin 23 receptor)
- IL27RA (interleukin 27 receptor subunit alpha)
- IL4 (interleukin 4)
- IL7R (interleukin 7 receptor)
- JAK3 (Janus kinase 3)
- LAG3 (lymphocyte activating 3)
- LAMP1 (lysosome associated membrane protein 1)
- LILRB1 (leukocyte immunoglobulin like receptor B1)
- LTA (lymphotoxin alpha)
- LYN (LYN proto-oncogene, Src family tyrosine kinase)
- MALT1 (MALT1 paracaspase)
- MAP3K7 (mitogen-activated protein kinase kinase kinase 7)
- MICA (MHC class I polypeptide-related sequence A)
- MR1 (major histocompatibility complex, class I-related)
- MS4A2 (membrane spanning 4-domains A2)
- NCR1 (natural cytotoxicity triggering receptor 1)
- NCR3 (natural cytotoxicity triggering receptor 3)
- NDFIP1 (Nedd4 family interacting protein 1)
- NECTIN2 (nectin cell adhesion molecule 2)
- NOD2 (nucleotide binding oligomerization domain containing 2)
- NOS2 (nitric oxide synthase 2)
- NSD2 (nuclear receptor binding SET domain protein 2)
- P2RX7 (purinergic receptor P2X 7)
- PAXIP1 (PAX interacting protein 1)
- PDPK1 (3-phosphoinositide dependent protein kinase 1)
- PIK3R6 (phosphoinositide-3-kinase regulatory subunit 6)
- PPP3CB (protein phosphatase 3 catalytic subunit beta)
- PRKCZ (protein kinase C zeta)
- PTPN6 (protein tyrosine phosphatase non-receptor type 6)
- PTPRC (protein tyrosine phosphatase receptor type C)
- PVR (PVR cell adhesion molecule)
- RABGEF1 (RAB guanine nucleotide exchange factor 1)
- RIPK3 (receptor interacting serine/threonine kinase 3)
- RSAD2 (radical S-adenosyl methionine domain containing 2)
- SASH3 (SAM and SH3 domain containing 3)
- SERPINB4 (serpin family B member 4)
- SERPINB9 (serpin family B member 9)
- SH2D1A (SH2 domain containing 1A)
- SH2D1B (SH2 domain containing 1B)
- SNX4 (sorting nexin 4)
- SNX6 (sorting nexin 6)
- STAT5A (signal transducer and activator of transcription 5A)
- STAT5B (signal transducer and activator of transcription 5B)
- STAT6 (signal transducer and activator of transcription 6)
- STX4 (syntaxin 4)
- STX7 (syntaxin 7)
- STXBP2 (syntaxin binding protein 2)
- SUPT6H (SPT6 homolog, histone chaperone and transcription elongation factor)
- SYK (spleen associated tyrosine kinase)
- TBX21 (T-box transcription factor 21)
- TGFB1 (transforming growth factor beta 1)
- THOC1 (THO complex subunit 1)
- TNF (tumor necrosis factor)
- TNFSF13 (TNF superfamily member 13)
- TNFSF4 (TNF superfamily member 4)
- TRAF2 (TNF receptor associated factor 2)
- TRAF6 (TNF receptor associated factor 6)
- TRPM4 (transient receptor potential cation channel subfamily M member 4)
- UNC13D (unc-13 homolog D)
- VAMP2 (vesicle associated membrane protein 2)
- VAMP3 (vesicle associated membrane protein 3)
- VAMP7 (vesicle associated membrane protein 7)
- VAMP8 (vesicle associated membrane protein 8)
- VSIR (V-set immunoregulatory receptor)
- WAS (WASP actin nucleation promoting factor)
- XCL1 (X-C motif chemokine ligand 1)
- ZBTB1 (zinc finger and BTB domain containing 1)
- ZP3 (zona pellucida glycoprotein 3)

Gene set: regulation of leukocyte mediated immunity
Any process that modulates the frequency, rate, or extent of leukocyte mediated immunity. (Gene Ontology, GO_0002703)
Link: http://amigo.geneontology.org/amigo/term/GO:0002703
